MOEXIPRIL HYDROCHLORIDE
Homo sapiens, DSigDB

Evidence: text mining of abstracts

Genes named with it (1):
- ACE (angiotensin I converting enzyme): PMID 23700881, 22939460, 23473803, 24638283, 21142294
